# EGR1 23403033 CHIPSEQ LIVER MOUSE

Organism: Mus musculus (genes given as human orthologs)
Source: ChEA3, literature ChIP-seq library
Content: genes bound by the factor in one published ChIP-seq study

Putative targets (605):
AADAC, ABCC2, ABCD2, ABCG2, ABHD5, ACOT4, ACOX2, ACTN4, ACTR8, ADAM28, ADCY10, ADGRF1, ADH1A, ADIPOQ, AGMO, AHCTF1, AHI1, AK3, AKR1D1, ALAD, ALB, ALDH1A1, ALPK1, ALPL, AMN1,
ANKS4B, AOC1, APOA2, APOBEC1, APOC4, AQP9, ARF5, ARHGEF9, ARID5B, ARL1, ARPC5, ASAP3, ASPA, ASRGL1, ATAD3A, ATP10B, ATP23, ATP6V1B1, ATP6V1B2, ATP6V1E1, ATP8A1, ATP9B, BACH1, BCAT2, BCL10,
BLNK, BLZF1, BMF, BMPER, BPHL, BPTF, BRAT1, BTF3L4, BTNL2, C1RL, C1S, C4A, C4B, C4BPA, C6, C9, CACUL1, CALD1, CBLL1, CCDC120, CCDC141, CCDC15, CCDC162P, CD300LG, CDCA4,
CDH1, CDSN, CEP43, CFAP52, CFB, CFH, CFHR2, CHIC2, CLDN10, CLDN6, CLEC2D, CLEC7A, CLIC1, CLP1, CLU, CMAHP, CMTM6, COA6, COL17A1, COLGALT1, CPEB3, CPS1, CREBRF, CRP, CRTC3,
CSTB, CSTF2T, CTH, CTSL, CXCL9, CYP17A1, CYP2E1, CYP7A1, DACT2, DAPK2, DCPS, DDC, DENND4C, DEPDC7, DERL1, DESI2, DIDO1, DNAI7, DNAJC10, DNAJC17, DPP9, DPY30, DUSP16, DYNLT2, EAPP,
EBPL, ECHDC1, ECHDC3, ECT2, EDC3, EEF1AKMT1, ENPP3, ENSA, ENTPD8, ERBB4, ERC1, ERLIN1, ESR1, ETFBKMT, ETFRF1, FABP1, FAH, FAM169BP, FAM20A, FAM227B, FAM234A, FAM50B, FBXO3, FBXO47, FBXW2,
FCER1G, FETUB, FGB, FGG, FGL1, FHIT, FKTN, FLNB, FLRT3, FMO2, FMO4, FMO5, FNTB, FOSL2, FRRS1, FXYD1, GBP2, GBP3, GBP6, GC, GCC1, GGCX, GHRL, GLTPD2, GNL3L,
GNPNAT1, GOLIM4, GOT1, GPLD1, GPR35, GPR37L1, GSAP, GSR, GSTA1, GSTA2, GSTA3, GSTM2, GSTP1, GSTT1, GTF2A2, GTF3C6, GTPBP6, GVINP1, GYPC, H1-1, H1-5, H1-6, H2AC11, H2AC13, H2AC15,
H2AC4, H2AC7, H2AC8, H2BC11, H2BC13, H2BC14, H2BC15, H2BC3, H2BC7, H2BC8, H2BC9, H2BP2, H3C1, H3C10, H3C11, H3C2, H3C3, H3C4, H3C6, H3C7, H3C8, H4C1, H4C11, H4C12, H4C2,
H4C3, H4C6, H4C8, H4C9, HACD3, HAMP, HAO1, HBP1, HBS1L, HCAR2, HFE, HGD, HJV, HNRNPF, HOOK3, HRG, HSD11B1, HSD17B10, HSD17B13, HSD17B2, HSPA1A, HSPA1B, HSPA1L, HSPB8, HYKK,
IAH1, IFIT3, IFITM2, IFNGR1, IGBP1, IGDCC4, IGSF23, IL1RN, IL31RA, IL36G, IL7, IMP3, INSIG2, INSL6, IQCE, ISCA2, ITIH1, ITPRID2, IZUMO1, JUP, KANSL1L, KBTBD8, KCTD3, KLB, KLF9,
KLHL25, KLKB1, KNG1, KPNA1, KPNA3, LARP1, LBP, LCMT1, LEAP2, LECT2, LETMD1, LGALS9, LIPC, LLGL1, LMAN2, LMBRD1, LONRF3, LRRC3, LRRC61, LRRC8D, LRRFIP2, LYN, LYST, MAL2, MAML2,
MAOB, MARVELD1, MAT1A, MBOAT7, MED14, METTL3, MEX3C, MFN2, MGST1, MICU1, MIR103A1, MIR21, MIR339, MIR423, MIR455, MKLN1, MOCS2, MOGAT2, MPP1, MREG, MRFAP1, MRGPRE, MRPL48, MSH5, MTRF1,
MTUS1, MYADM, MYL11, NADK2, NAT8B, NDUFAF4, NEIL1, NICN1, NINL, NIPAL1, NIPSNAP3B, NLRC5, NLRP3, NME6, NME7, NNMT, NOL12, NOP53, NOS1AP, NPC2, NPLOC4, NPM2, NQO2, NR1H4, NRG4,
NSRP1, NSUN4, NUDT12, NUDT13, NUDT19, NUMB, OASL, ORM1, ORM2, PABPN1, PAK5, PALMD, PCCA, PCDH1, PCTP, PDE6H, PDE7B, PDHB, PER3, PHKA1, PIAS4, PID1, PIGU, PIK3AP1, PIK3C2G,
PIK3R1, PIP5K1A, PKP2, PLA1A, PLEKHF1, PLEKHS1, PLG, PLIN2, PLSCR2, PLXNB1, PML, PMVK, PNP, POLD4, POLG2, POLR3GL, PPM1D, PPP1R3F, PPP6R2, PRG4, PRODH2, PROX2, PRP4K, PRPSAP1, PRR14L,
PRSS8, PSMA4, PSMB10, PSMD13, PSMD4, PTGR3, PXK, R3HCC1L, RAB20, RAB26, RAB40B, RAB43, RAB6A, RABGGTA, RAD54L2, RALB, RALGPS2, RANBP9, RASA4, RASGEF1B, RBP1, RCHY1, RDH16, RDM1, RELB,
RETREG3, RICTOR, RIF1, RIOK2, RNASE10, RNF125, RNF170, RNU11, RORC, RPS10, RPS27A, RPS4X, RPS6KA3, RRBP1, S100A1, S100A13, S100A14, SAA1, SAA2, SACK1F, SAMD9L, SARS1, SDCBP, SDHAF1, SDR42E1,
SEC24A, SELENBP1, SERPINA11, SERPINA12, SERPINC1, SERPINF1, SERPING1, SFMBT1, SHCBP1L, SHH, SHMT1, SIAE, SIRT3, SIRT4, SLC10A1, SLC10A5, SLC17A4, SLC18A1, SLC20A2, SLC22A5, SLC25A14, SLC25A15, SLC25A5, SLC26A1, SLC2A2,
SLC30A10, SLC35D1, SLC38A7, SLC39A13, SLC47A1, SLC6A13, SLCO1C1, SMG7, SMYD5, SNF8, SNHG14, SNORD83B, SNORD93, SNRK, SNTG2, SORBS2, SOS2, SP100, SP110, SPA17, SPATC1, SPC24, SPECC1, SPTY2D1, SRPK2,
SSPN, ST7, STAG2, STAT3, STN1, STX8, SUCLG2, SULT1B1, SUN1, SUSD1, SVIL, SYT11, SYT12, TAAR1, TAF15, TAF6L, TANC1, TANGO2, TARS1, TAT, TBC1D10B, TBC1D15, TBC1D20, TBC1D2B, TCHHL1,
TDO2, TDRKH, TENT4B, TENT5A, TFCP2, TFE3, TFR2, THADA, THAP12, THAP6, THBS1, TIMM21, TLCD2, TLCD5, TM7SF3, TMEM107, TMEM144, TMEM14A, TMEM52B, TMEM53, TMPRSS4, TMT1B, TNFAIP6, TNFRSF12A, TNFSF14,
TNK2, TNRC6B, TRAF5, TREH, TRIM11, TRIM13, TRIM26, TRIM62, TRIM69, TSEN34, TSHZ1, TSHZ2, TSLIG3B, TSPAN31, TTI2, TUBA1B, TUBG1, TUFT1, TXLNG, TXNDC12, UBE2L6, UBP1, UGT2A3, UGT3A2, UNC93A,
UPP2, UROC1, UTY, VARS1, VCPIP1, VCPKMT, VNN1, VNN3P, VPS41, VSTM4, VTA1, WBP1L, WDR76, WHAMM, WRAP53, XDH, YIF1B, YTHDF2, ZBTB20, ZBTB21, ZBTB44, ZBTB7C, ZDHHC9, ZER1, ZFAND4,
ZFYVE19, ZMYM2, ZMYM5, ZMYM6, ZNRF1
